# ribonuclease T2 activity

Organism: Candidozyma auris
Source: Gene Ontology annotations
Aspect: molecular function
Evidence codes: IEA electronic annotation

Catalysis of the reaction: a ribonucleotidyl-ribonucleotide-RNA + H2O = a 3'-end 3'-phospho-ribonucleotide-RNA + a 5'-end dephospho-ribonucleoside-RNA + H+. This reaction is a two-stage endonucleolytic cleavage to nucleoside 3'-phosphates and 3'-phosphooligonucleotides with 2',3'-cyclic phosphate intermediates.

Genes annotated directly: enables, IEA (4):
B9J08_001380, B9J08_004351, CJI97_001224, CJI97_004414

Identifier: GO:0033897
Synonyms: acid ribonuclease activity; acid RNase activity; base-non-specific ribonuclease activity; Escherichia coli ribonuclease I' ribonuclease PP2 activity; non-base specific ribonuclease activity; nonbase-specific RNase activity
Parent terms: is a RNA endonuclease activity; is a phosphorus-oxygen lyase activity
